Organism: Rattus norvegicus
Source: Rat Genome Database disease ontology annotations
Evidence codes: ISO sequence orthology

Genes annotated directly (1):
- Tgfb1 (transforming growth factor, beta 1): ISO from OMIM; ISO from ClinVar PMID:17576681

Disease: INFLAMMATORY BOWEL DISEASE, IMMUNODEFICIENCY, AND ENCEPHALOPATHY
Identifier: DOID:9009237
Synonyms: IBDIMDE
Parent terms: is a inflammatory bowel disease; is a immune system disease; is a Metabolic Brain Diseases
